Organism: Danio rerio
Source: FishEnrichr library Phenotype GeneRIF Predicted zscore
Set type: genes predicted for the term from their co-expression with genes already linked to it

Genes (85):
gpx4a, erbb3b, met, cnn2, bmp2a, npc1, gamt, dhrs9, cobl, aldh8a1, pllp, slc2a2, spry4, pdgfrb, lrp5, ihha, angptl6, cldn15lb, flt1, anxa4, esr2b, csad, slco1d1, gata4, myo1b,
apoc1, esr2a, dio2, ttpa, kcng4b, angptl2b, shbg, mmp15b, atp1a1a.5, gata6, fn1b, igf1, fosl2, slc9a3.2, f10, hspa12b, tm4sf5, dhh, hamp, dlc, foxa2, rdh1, cdo1, leg1.1, jdp2b,
ar, gcgra, st3gal7, soat2, sox18, fgf19, igf2b, kdr, cyp27b1, leg1.2, rbp4, ephb4b, hsd17b4, sele, agt, wnt9b, cdh5, creb3l2, krt8, sdc2, dio1, eepd1, aqp8a.1, tnfrsf1a, cat,
il6st, itgb1a, mvp, acvrl1, rhoua, socs3a, erbb2, heg1, onecutl, cisha

Set: hepatocyte differentiation
